# cellular response to diacyl bacterial lipopeptide

Organism: Gallus gallus
Source: Gene Ontology annotations
Aspect: biological process
Evidence codes: IEA electronic annotation

Any process that results in a change in state or activity of a cell (in terms of movement, secretion, enzyme production, gene expression, etc.) as a result of a diacylated bacterial lipopeptide stimulus.

Genes annotated directly (1):
- CD36 (CD36 molecule): involved in, IEA

Identifier: GO:0071726
Synonyms: cellular response to diacylated bacterial lipoprotein
Parent terms: is a cellular response to bacterial lipopeptide; is a response to diacyl bacterial lipopeptide
